Organism: Macaca mulatta
Source: Gene Ontology annotations
Aspect: molecular function
Evidence codes: IBA biological aspect of ancestor; IEA electronic annotation

Genes annotated directly (1):
- ALOXE3 (arachidonate lipoxygenase 3): enables, IBA; IEA

GO term: hydroperoxy icosatetraenoate isomerase activity
A hydroperoxy icosatetraenoate = a hydroxy epoxy icosatrienoate.
Identifier: GO:0106255
Parent terms: is a intramolecular hydroxytransferase activity
